Cyclic nucleotide-binding, conserved site
Homo sapiens, Harmonizome dataset InterPro Predicted Protein Domain Annotations

Link: https://www.ebi.ac.uk/interpro/entry/IPR018488
Set type: protein domain
Association: protein-protein domain associations by sequence similarity to domain signatures
Measurement: association by computational motif search

Genes (16):
CNGA4, PRKAR1A, HCN1, HCN4, PRKAR1B, CNGA1, HCN2, CNGB3, PRKG1, CNGA3, PRKG2, CNGA2, PRKAR2B, PRKAR2A, CNBD2, CNGB1
